Organism: Caenorhabditis elegans
Source: Alliance of Genome Resources curated wild-type expression

Genes expressed here (3):
- egl-18 (Putative transcription factor egl-18): (Nematoda Life Stage, in situ reporter) PMID:11532911
- elt-6 (Transcription factor elt-6): (Nematoda Life Stage, in situ reporter) PMID:11532911
- ten-1 (EGF-like domain-containing protein;Teneurin-1;Tox-GHH domain-containing protein): (Nematoda Life Stage, in situ reporter) PMID:15936327

Structure: ABprapappppp
embryonic cell
Identifier: WBbt:0006731
Parent terms: is a apoptotic cell; is a embryonic cell
